Organism: Homo sapiens
Source: miEAA, miRPathDB GO Biological process mature

microRNAs (12):
- hsa-miR-105-5p
- hsa-miR-125a-5p
- hsa-miR-126-3p
- hsa-miR-138-5p
- hsa-miR-143-3p
- hsa-miR-145-5p
- hsa-miR-184
- hsa-miR-19a-3p
- hsa-miR-203a-3p
- hsa-miR-3678-5p
- hsa-miR-422a
- hsa-miR-451a

microRNA set: regulation of glucose transmembrane transport
